Organism: Homo sapiens
Source: TFLink, small-scale evidence

Targets (1):
- CDKN2A (cyclin dependent kinase inhibitor 2A): inferred by curator [TRRUST]; PMID 29087512, 19208841

Transcription factor: DDB1 (damage specific DNA binding protein 1)
